# TG(16:0/18:4(6Z,9Z,12Z,15Z)/22:1(13Z))

Organism: Homo sapiens
Source: Harmonizome dataset HMDB Metabolites of Enzymes
Set type: metabolite
Association: protein-metabolite associations by manual literature curation
Measurement: association by literature curation

Genes (34):
MOGAT3, APOC3, CD36, PNLIP, CPT1A, LIPA, PNLIPRP1, CETP, SLC27A1, APOA4, MOGAT1, CPT1B, APOE, APOB, LPL, CES1, LIPG, LIPF, APOA5, MGLL, PLB1, DGAT1, PNLIPRP2, PNPLA4, CPT2,
P4HB, APOA1, DGAT2, MTTP, PNPLA3, LIPE, LIPC, MOGAT2, CEL

Link: http://www.hmdb.ca/metabolites/HMDB44512
